GO term: positive regulation of mesenchymal cell proliferation
Species: Mus musculus
Database: Gene Ontology annotations
Description: The process of activating or increasing the rate or extent of mesenchymal cell proliferation. Mesenchymal cells are loosely organized embryonic cells.
Identifier: GO:0002053
Synonyms: up regulation of mesenchymal cell proliferation; up-regulation of mesenchymal cell proliferation; upregulation of mesenchymal cell proliferation
Parent terms: is a positive regulation of cell population proliferation; is a regulation of mesenchymal cell proliferation
Regulates: positively regulates mesenchymal cell proliferation
Child terms with annotated genes: positive regulation of metanephric cap mesenchymal cell proliferation (1); positive regulation of mesenchymal cell proliferation involved in ureter development (3)
Aspect: biological process
Evidence codes: IDA direct assay; IEA electronic annotation; IGI genetic interaction; IMP mutant phenotype; ISO sequence orthology; ISS sequence or structural similarity

Genes annotated directly (36):
- Shox2 (SHOX homeobox 2): acts upstream of or within, IMP (occurs in temporal bone; positively regulates mesenchymal cell proliferation) PMID:18514492; IMP (occurs in mandible; positively regulates mesenchymal cell proliferation) PMID:18514492
- Fgfr2 (fibroblast growth factor receptor 2): acts upstream of or within, IGI with Fgfr1 (occurs in left lung rudiment mesenchyme; positively regulates mesenchymal cell proliferation) PMID:16540513; IGI with Fgfr1 (occurs in right lung rudiment; positively regulates mesenchymal cell proliferation) PMID:16540513
- Irs1 (insulin receptor substrate 1): acts upstream of or within, IGI with Irs2 (occurs in mammary mesenchyme) PMID:17662267
- Hmgb1 (high mobility group box 1): acts upstream of or within, ISO
- Kdr (kinase insert domain protein receptor): acts upstream of or within, IMP (occurs in left lung mesenchyme; positively regulates mesenchymal cell proliferation) PMID:16375885; IMP (occurs in right lung mesenchyme; positively regulates mesenchymal cell proliferation) PMID:16375885
- Tgfbr2 (transforming growth factor, beta receptor II): involved in, IMP PMID:12975342
- Mycn (Mycn proto-oncogene, bHLH transcription factor): acts upstream of or within, IMP PMID:17360777
- Gas1 (growth arrest specific 1): acts upstream of or within, IMP (occurs in primary palate mesenchyme) PMID:17525797
- Wnt5a (WNT family member 5A): acts upstream of or within, IMP (occurs in midgut; positively regulates mesenchymal cell proliferation) PMID:19100728
- Myc (Myc proto-oncogene, bHLH transcription factor): involved in, IMP PMID:19161241
- Lrp5 (low density lipoprotein receptor-related protein 5): involved in, IEA; ISO
- Shh (sonic hedgehog signaling molecule): acts upstream of or within, IMP PMID:9731532 | involved in, IEA
- Foxp2 (forkhead box P2): acts upstream of or within, IGI with Foxp1 (occurs in lung) PMID:17428829
- Sox9 (SRY (sex determining region Y)-box 9): acts upstream of or within, IMP (occurs in endocardial cushion; positively regulates mesenchymal cell proliferation) PMID:17350610; IMP (occurs in cochlear duct mesenchyme; positively regulates mesenchymal cell proliferation) PMID:20346939
- Fbxw4 (F-box and WD-40 domain protein 4): acts upstream of or within, IMP PMID:9733575
- Vegfa (vascular endothelial growth factor A): acts upstream of or within, IDA (occurs in lung mesenchyme; positively regulates mesenchymal cell proliferation) PMID:16375885
- Wnt2 (WNT family member 2): acts upstream of or within, IMP (occurs in lung; positively regulates mesenchymal cell proliferation) PMID:19686689
- Stat1 (signal transducer and activator of transcription 1): involved in, ISS
- Foxp1 (forkhead box P1): acts upstream of or within, IGI with Foxp2 (occurs in lung) PMID:17428829
- Pdgfa (platelet derived growth factor, alpha): acts upstream of or within, IMP (occurs in skin) PMID:10331973; IMP (occurs in dermis) PMID:10331973; IMP (occurs in hair follicle) PMID:10331973; IMP (occurs in dermis papillary layer) PMID:10331973
- Prrx1 (paired related homeobox 1): acts upstream of or within, IGI with Prrx2 (occurs in 1st branchial arch mandibular component mesenchyme; positively regulates mesenchymal cell proliferation) PMID:11532916
- Ihh (Indian hedgehog): acts upstream of or within, IMP PMID:18582859 | involved in, IEA
- Lrp6 (low density lipoprotein receptor-related protein 6): acts upstream of or within, IMP (occurs in latero-nasal process mesenchyme; positively regulates mesenchymal cell proliferation) PMID:19700620; IMP (occurs in medial-nasal process mesenchyme; positively regulates mesenchymal cell proliferation) PMID:19700620
- Arhgap5 (Rho GTPase activating protein 5): acts upstream of or within, IMP (occurs in mammary mesenchyme) PMID:17662267
- Ctnnb1 (catenin beta 1): acts upstream of or within, IMP (occurs in bronchus smooth muscle; positively regulates mesenchymal cell proliferation) PMID:18231602; IMP (occurs in lung; positively regulates mesenchymal cell proliferation) PMID:18533146
- Fgf9 (fibroblast growth factor 9): acts upstream of or within, IDA (occurs in hindgut mesenchyme; positively regulates mesenchymal cell proliferation) PMID:16308329; IMP (occurs in hindgut mesenchyme; positively regulates mesenchymal cell proliferation) PMID:16308329; IDA (occurs in left lung rudiment mesenchyme; positively regulates mesenchymal cell proliferation) PMID:16540513; IDA (occurs in right lung rudiment; positively regulates mesenchymal cell proliferation) PMID:16540513; 2 more
- Tbx18 (T-box18): acts upstream of or within, IMP (occurs in ureter; positively regulates mesenchymal cell proliferation) PMID:16511601
- Irs2 (insulin receptor substrate 2): acts upstream of or within, IGI with Irs1 (occurs in mammary mesenchyme) PMID:17662267
- Syne1 (spectrin repeat containing, nuclear envelope 1): involved in, ISO
- Fgfr1 (fibroblast growth factor receptor 1): acts upstream of or within, IGI with Fgfr2 (occurs in left lung rudiment mesenchyme; positively regulates mesenchymal cell proliferation) PMID:16540513; IGI with Fgfr2 (occurs in right lung rudiment; positively regulates mesenchymal cell proliferation) PMID:16540513; IMP (occurs in palatal shelf; positively regulates mesenchymal cell proliferation) PMID:18191119 | involved in, ISO; IEA
- Chrd (chordin): involved in, IEA; ISO
- Foxf1 (forkhead box F1): acts upstream of or within, IMP PMID:11124112
- Tbx1 (T-box 1): involved in, IMP PMID:18231833
- Prrx2 (paired related homeobox 2): acts upstream of or within, IGI with Prrx1 (occurs in 1st branchial arch mandibular component mesenchyme; positively regulates mesenchymal cell proliferation) PMID:11532916
- Smo (smoothened, frizzled class receptor): acts upstream of or within, IMP PMID:19304890
- Bmpr1a (bone morphogenetic protein receptor, type 1A): acts upstream of or within, IMP (occurs in 1st branchial arch maxillary component mesenchyme) PMID:15716346; IMP (occurs in maxillary process mesenchyme) PMID:15716346; IMP (occurs in palatal shelf mesenchyme) PMID:15716346

Further genes annotated to more specific terms (1):
- Six1 (sine oculis-related homeobox 1)
